Organism: Homo sapiens
Source: ChEA3 tissue library, hematopoietic
Content: genes co-expressed with the factor in samples of this tissue

Co-expressed genes (300):
MIF, PRMT1, RPS15, CHCHD2, RPL36, POLR2E, RPLP1, RPL35, MDH2, SNRPA, MRPL12, RPL8, RPL29, SNRPB, RPL18A, SLC25A6, RPL18, RPL27A, PEBP1, FAU, ATP5MC2, WDR18, RPS16, LSM4, RPL27,
PES1, COMT, GSTP1, RPL14, RPS5, ISOC2, RPL32, TUFM, ATP5MC3, NHP2, COPE, RPS19, RPL24, RPS29, TIMM13, RPL28, EIF5A, ADRM1, RPS21, COX8A, NPM3, RPL37A, NDUFB11, CDK4, RPL38,
EIF4EBP1, EDF1, RPS10, GPS1, DRAP1, RPLP0, LMAN2, RPLP2, BANF1, PRSS57, GPX4, PRPF31, RPS28, BTF3, HINT1, PHB1, RPS14, EEF1D, PYCR2, AC012314.1, AC012314.2, AC012314.3, AC012314.4, AC012314.5, AC012314.6,
AP1S1, DDOST, SF3B4, APRT, RPL39, TMEM109, AP2S1, PMVK, TMED9, RPL19, RUVBL2, RPS12, AHCY, FARSA, UBA52, RPL13A, EIF3G, AAMP, RPL10A, HSPBP1, SNRPD2, URM1, GAPDH, RPL7A, CCT7,
POLD2, SND1, PHGDH, RPS26, ALDOA, RPL31, NME1, MRPL38, PYCR1, ISYNA1, USP5, RAC3, FBL, NDUFA13, PPIB, TWF2, COX5B, LSM7, AP2M1, DCTPP1, TMEM161A, UBL4A, RPS13, POLR2L, PSMD8,
TRIM28, SHMT2, RPL35A, UQCRC1, RPL10, GET3, NDUFB7, DPP3, CLIC1, RPS2, TPI1, PRDX5, PSMA7, PPP1CA, TBL3, HMGA1, GTF2H4, KLHDC3, HSPB1, CCDC86, IMPDH2, MRM1, COX4I1, RPL36A, DNPH1,
RPS23, DDT, PA2G4, ATP5F1B, TUBB4B, EEF1G, COX6B1, TRMT1, CCT4, RPS27A, SF3B5, HSD17B10, DPP7, RPL12, COX6A1, LYPLA2, SERF2, RPS9, ATP5PO, SELENOH, SAE1, TK1, TAGLN2, IPO4, OAZ1,
STRA13, TTLL12, MYC, LRRC59, CYC1, VARS1, NUCB1, KATNB1, AURKAIP1, COX5A, COX7C, HNRNPF, RPS7, EIF3C, RAN, ERP29, APH1A, PDIA6, NAA38, PQBP1, SSNA1, MRPS34, AUP1, STOML2, NDUFV1,
SLC52A2, NME4, LGALS9, BOP1, NUDC, TOMM6, CUTA, BBLN, RPL13, TUBA1C, PPP2R1A, DOLPP1, RPN1, RPS8, RPL11, BEX3, SLC25A5, CCDC124, ARF1, SLC38A5, CCDC106, C1QBP, SLC39A1, MRPL24, NUDT8,
SLC29A1, PSMC3, TUBA1B, H2AZ1, ENDOG, GADD45GIP1, CFL1, MFNG, DOK1, RPL37, ATAD3A, PRDX4, PACSIN3, PRELID1, ASF1B, BCAP31, NDUFB9, ATP6V1F, TRAF7, ATP5MF, MRPS2, UQCR10, TALDO1, LAMTOR1, FEN1,
PRDX6, MCM2, NACA, C19orf53, FAM234A, AP000344.4, SPINDOC, ENO1, PCNA, ANAPC11, TXN, ECH1, CDCA5, VAMP8, RPSA, PKM, EIF3K, ADISSP, RNF167, PCYT2, EGFL7, NDUFA11, ELOB, ATP6V0E2, MTFP1,
GSTO1, SLC25A1, CDC45, STIP1, PHB2, DYNLL1, ATP5MC1, UXT, POP7, PRPF19, PLIN3, EIF4A1, ARHGDIA, ACOT7, RCC1, RPL23A, DHCR7, SLC25A10, RPN2, PSMB10, GANAB, PTGES3, MLF2, PSMB3, PDIA4

Transcription factor: NME2 (NME/NM23 nucleoside diphosphate kinase 2)
